Organism: Mus musculus
Source: miEAA, GO Annotations indirect mature

microRNAs (39):
mmu-miR-146b-5p, mmu-miR-199a-5p, mmu-miR-29c-3p, mmu-miR-705, mmu-miR-340-5p, mmu-miR-140-5p, mmu-miR-10a-5p, mmu-miR-362-5p, mmu-miR-206-3p, mmu-miR-384-3p, mmu-miR-5104, mmu-miR-29a-3p, mmu-miR-138-5p, mmu-miR-9-5p, mmu-miR-669n, mmu-miR-301b-3p, mmu-miR-17-5p, mmu-miR-128-3p, mmu-miR-29b-3p, mmu-miR-22-3p, mmu-miR-2861, mmu-miR-195a-5p, mmu-miR-7b-5p, mmu-miR-133a-3p, mmu-miR-1a-3p,
mmu-miR-324-3p, mmu-miR-1306-3p, mmu-miR-204-5p, mmu-miR-1894-5p, mmu-miR-217-5p, mmu-miR-7a-5p, mmu-miR-758-3p, mmu-miR-218-5p, mmu-miR-155-5p, mmu-miR-34a-5p, mmu-miR-590-3p, mmu-miR-200a-3p, mmu-miR-129-5p, mmu-miR-5129-5p

microRNA set: histone deacetylase activity (GO:0004407)
